# abnormal lipoprotein level

Organism: Mus musculus (genes given as human orthologs)
Source: Harmonizome dataset MPO Gene-Phenotype Associations
Set type: phenotype
Association: gene-phenotype associations from phenotyping studies of knockout mice
Measurement: association by various assays depending on phenotype

any anomaly in the concentrations of any complex or compound containing both lipid and protein, are important components of biological membranes and myelin, and participate in lipid transport (Mammalian Phenotype Ontology, MP_0010329)

Genes (179):
PABPC4, MYSM1, LDLR, LEPR, ANGPTL4, BAG3, SLC3A1, SYT1, RORA, APOA1, KCNE3, PRKAB1, LPL, CHD7, SOAT1, OSTM1, PCSK9, CBX6, OCA2, AKAP9, SIK3, ACADS, MECP2, SEC14L2, SNAP47,
LIPC, KIT, UBE3B, FFAR4, GIT2, PON2, MRAP2, WHRN, MALRD1, CLPS, PLA2G12B, FOXA1, NR0B2, SSTR1, LCAT, SIRT2, RAPGEF3, SOAT2, TBC1D10A, ARSK, MTTP, DBN1, FGF10, LIPG, SEC24A,
TNFSF4, PRLHR, PLTP, CEBPA, ANGPTL3, CACNG3, ACTB, APOB, APOE, IRS2, CDH23, NR1D1, SAR1B, SERF1A, PLVAP, SCP2, LPIN1, PITPNM1, MIR122, PRKCI, SERPINA12, GHRHR, APOC3, SEC16B, NCOA3,
GPR12, HIF1AN, MOGAT2, ESR1, ASNS, SIRT3, REG3G, MIER1, ALMS1, MGAT4B, AHCYL1, ADORA2B, TRPC3, FTO, NOS3, BBS4, MTA1, STARD4, SPTLC2, SETD1A, DARS2, CYP19A1, ABCA1, MIA2, FGL1,
APOA5, PPARA, APOBEC1, LIPA, ADIPOR2, STK32A, APOA2, TCF7, ALOX5, OED, PON1, ABCA7, GPIHBP1, ABCC6, CES1, VANGL2, FAM117B, P2RY13, USP33, LEP, BHMT, BBS5, HPN, CPE, TMC6,
LDLRAP1, ACOT11, UTS2, AP2A2, PEX2, APOM, TLR2, FABP3, PRKAR2B, ASPM, SLC2A8, HSD11B1, NPC1L1, PEMT, GPAM, APOA4, NSUN2, PPARD, TXNIP, ELMOD1, MAP3K1, PNPLA2, SFRP5, MBTPS1, MYO6,
APOF, SMYD2, RGS4, DNAJC5G, CCDC77, SCARB1, DLG2, SAMD4A, MYO7A, LMF1, CSPG4, SLC16A2, IRS1, LRP5, NRCAM, DIXDC1, BSCL2, LCH, GCGR, NDST3, USH1C, NR1H3, ADGRF5, TCEAL9, NR2C2,
GHR, XPNPEP1, CD36, SMPD1

Link: http://www.informatics.jax.org/searches/Phat.cgi?id=MP:0010329
